DNA-binding transcription repressor activity, RNA polymerase II-specific
Drosophila melanogaster, Gene Ontology annotations

A DNA-binding transcription factor activity that represses or decreases the transcription of specific gene sets transcribed by RNA polymerase II.

Identifier: GO:0001227
Synonyms: RNA polymerase II transcription regulatory region sequence-specific DNA binding transcription factor activity involved in negative regulation of transcription; transcriptional repressor activity, RNA polymerase II transcription regulatory region sequence-specific DNA binding
Parent terms: is a DNA-binding transcription factor activity, RNA polymerase II-specific; is a DNA-binding transcription repressor activity
Aspect: molecular function
Evidence codes: IBA biological aspect of ancestor; IDA direct assay; IEA electronic annotation; IGI genetic interaction; IMP mutant phenotype; IPI physical interaction; ISS sequence or structural similarity

Genes annotated directly (34):
- aop (anterior open): enables, IDA PMID:11357138; IDA PMID:15511639; IDA (has input mir-7) PMID:16377567; IDA PMID:8033205
- Blimp-1 (Blimp-1): enables, IDA PMID:17923694; IEA
- brk (brinker): enables, IDA (part of negative regulation of BMP signaling pathway; has input Ubx) PMID:11306550; IDA (part of negative regulation of BMP signaling pathway) PMID:20010841
- CG11247 (uncharacterized protein): enables, IDA PMID:39571581
- CG18262 (uncharacterized protein): enables, IDA (has input imd; part of negative regulation of transcription by RNA polymerase II; has input Tak1; part of negative regulation of transcription by RNA polymerase II) PMID:38762126
- chn (charlatan): enables, IDA PMID:16763555
- cic (capicua): enables, IDA PMID:27601662; IMP PMID:28278156
- dpn (deadpan): enables, IDA PMID:7567454
- dsf (dissatisfaction): enables, IDA PMID:11977984
- dsx (doublesex): enables, IDA PMID:8422987
- E(spl)m5-HLH (Enhancer of split m5, helix-loop-helix): enables, IDA PMID:8078474
- E(spl)m7-HLH (Enhancer of split m7, helix-loop-helix): enables, IDA PMID:7958929
- E(spl)m8-HLH (Enhancer of split m8, helix-loop-helix): enables, IDA PMID:8078474
- E(spl)mbeta-HLH (Enhancer of split mbeta, helix-loop-helix): enables, IMP (has input sc) PMID:30526271
- E2f1 (E2F transcription factor 1): enables, IDA (has input Diap1; part of positive regulation of apoptotic process) PMID:29207260
- E2f2 (E2F transcription factor 2): contributes to, IPI with Rbf2 PMID:12234932
- en (engrailed): enables, IDA PMID:7713429
- esg (escargot): enables, IGI with sc PMID:28428611; IDA PMID:7958894
- Gsc (Goosecoid): enables, IDA PMID:9449676
- hry (hairy): enables, IDA PMID:7958929
- klu (klumpfuss): enables, IDA PMID:29251595
- kni (knirps): enables, IDA PMID:10982842
- l(2)gd1 (lethal (2) giant discs 1): enables, IEA
- Mad (Mothers against dpp): enables, IDA (part of BMP signaling pathway; has input brk) PMID:12705870; IDA (part of BMP signaling pathway) PMID:17008448
- Med (Medea): enables, IDA (part of BMP signaling pathway; has input brk) PMID:12705870; IDA (part of BMP signaling pathway) PMID:17008448
- mid (midline): enables, IDA PMID:22814213; IMP PMID:22814213
- pros (prospero): enables, IMP PMID:12791270; IEA
- repo (reversed polarity): enables, IDA PMID:30504274
- Su(H) (Suppressor of Hairless): contributes to, IGI with ebi PMID:16763555
- svp (seven up): enables, IDA PMID:8524239
- tsh (teashirt): enables, IDA PMID:8951796; IMP PMID:8951796
- ttk (tramtrack): enables, IDA (has input stg) PMID:12447387; IDA PMID:15306652
- vri (vrille): enables, IDA PMID:12581523
- Zif (Zinc-finger protein): enables, IDA (has input aPKC) PMID:21074726

Genes annotated directly: enables, IBA (5):
- su(sable) (suppressor of sable)
- nerfin-2 (nervous fingers 2)
- CG4709 (uncharacterized protein)
- CG10321 (uncharacterized protein)
- nerfin-1 (nervous fingers 1)

Genes annotated directly: enables, ISS (21):
- CG1024 (uncharacterized protein)
- CG1663 (uncharacterized protein)
- CG42741 (uncharacterized protein)
- CG32767 (uncharacterized protein)
- CG43347 (uncharacterized protein)
- CG14655 (uncharacterized protein)
- CG7987 (uncharacterized protein)
- CG4360 (uncharacterized protein)
- CG1233 (uncharacterized protein)
- CG11902 (uncharacterized protein)
- CG31224 (uncharacterized protein)
- CG9932 (uncharacterized protein)
- CG12071 (uncharacterized protein)
- CG12605 (uncharacterized protein)
- CG43689 (uncharacterized protein)
- CG2120 (uncharacterized protein)
- CG12236 (uncharacterized protein)
- CG1529 (uncharacterized protein)
- CG11398 (uncharacterized protein)
- CG12299 (uncharacterized protein)
- CG7691 (uncharacterized protein)

Complexes and other annotated entities (1):
- drEAM transcriptional repressor complex, Rbf variant: enables, IGI with DNA-binding transcription repressor activity, RNA polymerase II-specific (has input E2f1; part of negative regulation of transcription by RNA polymerase II) PMID:39514671
